kcnh5
Homo sapiens, Harmonizome dataset GeneRIF Biological Term Annotations

potassium channel, voltage gated eag related subfamily H, member 5. This gene encodes a member of voltage-gated potassium channels. Members of this family have diverse functions, including regulating neurotransmitter and hormone release, cardiac function, and cell volume. This protein is an outward-rectifying, noninactivating channel. Alternative splicing results in multiple transcript variants. [provided by RefSeq, Jul 2013] (NCBI Entrez Gene Database, 27133)

Set type: biological term
Association: gene-biological term associations from literature-supported statements describing functions of genes
Measurement: association by literature curation

Genes (3):
KCNH5, ARHGEF5, CLCN4
